# Abnormal Mitochondrial Physiology MP:0006036

Organism: Mus musculus
Source: Enrichr library MGI Mammalian Phenotype Level 4 2024
Set type: genes associated with a phenotype
Resource: http://www.informatics.jax.org/

Genes (96):
- Lancl1 (LanC (bacterial lantibiotic synthetase component C)-like 1)
- Plin3 (perilipin 3)
- Sod2 (superoxide dismutase 2, mitochondrial)
- Pdx1 (pancreatic and duodenal homeobox 1)
- THUMPD3-AS1
- ATP5MF-PTCD1
- Sqstm1 (sequestosome 1)
- TP63
- Bloc1s1 (biogenesis of lysosomal organelles complex-1, subunit 1)
- Chchd10 (coiled-coil-helix-coiled-coil-helix domain containing 10)
- Hacd2 (3-hydroxyacyl-CoA dehydratase 2)
- Pabpn1 (poly(A) binding protein, nuclear 1)
- Mpc2 (mitochondrial pyruvate carrier 2)
- Cars2 (cysteinyl-tRNA synthetase 2, mitochondrial)
- Ano5 (anoctamin 5)
- Alkbh7 (alkB homolog 7)
- Med30 (mediator complex subunit 30)
- Egln2 (egl-9 family hypoxia-inducible factor 2)
- Mfn1 (mitofusin 1)
- Mcu (mitochondrial calcium uniporter)
- Thbs1 (thrombospondin 1)
- Ucp3 (uncoupling protein 3 (mitochondrial, proton carrier))
- Rab7 (RAB7, member RAS oncogene family)
- Vps35 (VPS35 retromer complex component)
- Coq9 (coenzyme Q9)
- Prkn (parkin RBR E3 ubiquitin protein ligase)
- Nos1 (nitric oxide synthase 1, neuronal)
- Hat1 (histone aminotransferase 1)
- Adck2 (aarF domain containing kinase 2)
- Surf1 (surfeit gene 1)
- Immt (inner membrane protein, mitochondrial)
- Ryr1 (ryanodine receptor 1, skeletal muscle)
- Mfn2 (mitofusin 2)
- Fxn (frataxin)
- Hprt1 (hypoxanthine phosphoribosyltransferase 1)
- Prdx3 (peroxiredoxin 3)
- Otc (ornithine transcarbamylase)
- Ndufa13 (NADH:ubiquinone oxidoreductase subunit A13)
- Gpx4 (glutathione peroxidase 4)
- Abcg2 (ATP binding cassette subfamily G member 2 (Junior blood group))
- Ppargc1a (peroxisome proliferative activated receptor, gamma, coactivator 1 alpha)
- mt-Nd6 (NADH dehydrogenase 6, mitochondrial)
- Cert1 (ceramide transporter 1)
- Ppif (peptidylprolyl isomerase F (cyclophilin F))
- Noa1 (nitric oxide associated 1)
- Letm1 (leucine zipper-EF-hand containing transmembrane protein 1)
- Cacna1s (calcium channel, voltage-dependent, L type, alpha 1S subunit)
- Npc1 (NPC intracellular cholesterol transporter 1)
- Mir378a (microRNA 378a)
- Pink1 (PTEN induced putative kinase 1)
- Taf7l (TATA-box binding protein associated factor 7 like)
- Mtm1 (X-linked myotubular myopathy gene 1)
- Rhot1 (ras homolog family member T1)
- Micu1 (mitochondrial calcium uptake 1)
- Mtfmt (mitochondrial methionyl-tRNA formyltransferase)
- Atp7a (ATPase, copper transporting, alpha polypeptide)
- Smdt1 (single-pass membrane protein with aspartate rich tail 1)
- Polg (polymerase (DNA directed), gamma)
- Ucp2 (uncoupling protein 2 (mitochondrial, proton carrier))
- Sucla2 (succinate-Coenzyme A ligase, ADP-forming, beta subunit)
- Ucp1 (uncoupling protein 1 (mitochondrial, proton carrier))
- Bid (BH3 interacting domain death agonist)
- Zfp106 (zinc finger protein 106)
- Opa3 (optic atrophy 3)
- Cd47 (CD47 antigen (Rh-related antigen, integrin-associated signal transducer))
- Pnpt1 (polyribonucleotide nucleotidyltransferase 1)
- Etfbkmt (electron transfer flavoprotein beta subunit lysine methyltransferase)
- Snph (syntaphilin)
- Tmem70 (transmembrane protein 70)
- Rangrf (RAN guanine nucleotide release factor)
- Pla2g6 (phospholipase A2, group VI)
- Sod1 (superoxide dismutase 1, soluble)
- Opa1 (OPA1, mitochondrial dynamin like GTPase)
- Gpx1 (glutathione peroxidase 1)
- Suclg2 (succinate-Coenzyme A ligase, GDP-forming, beta subunit)
- Trp53inp1 (transformation related protein 53 inducible nuclear protein 1)
- Cdk5rap1 (CDK5 regulatory subunit associated protein 1)
- Hint2 (histidine triad nucleotide binding protein 2)
- Pex13 (peroxisomal biogenesis factor 13)
- Hspb2 (heat shock protein family B (small) member 2)
- Slc25a23 (solute carrier family 25 (mitochondrial carrier; phosphate carrier), member 23)
- Ube3b (ubiquitin protein ligase E3B)
- Mecr (mitochondrial trans-2-enoyl-CoA reductase)
- Sacs (sacsin)
- Mrps12 (mitochondrial ribosomal protein S12)
- Slc25a19 (solute carrier family 25 (mitochondrial thiamine pyrophosphate carrier), member 19)
- Pnp (purine-nucleoside phosphorylase)
- Bcs1l (BCS1 homolog, ubiquinol-cytochrome c reductase complex chaperone)
- Coq7 (demethyl-Q 7)
- Pitrm1 (pitrilysin metallepetidase 1)
- Abcb6 (ATP-binding cassette, sub-family B member 6)
- Ppargc1b (peroxisome proliferative activated receptor, gamma, coactivator 1 beta)
- Tmlhe (trimethyllysine hydroxylase, epsilon)
- Pptc7 (PTC7 protein phosphatase homolog)
- Abcb10 (ATP-binding cassette, sub-family B member 10)
- Mgme1 (mitochondrial genome maintenance exonuclease 1)
